Organism: Mus musculus (genes given as human orthologs)
Source: Harmonizome dataset MPO Gene-Phenotype Associations
Set type: phenotype
Association: gene-phenotype associations from phenotyping studies of knockout mice
Measurement: association by various assays depending on phenotype

Genes (88):
NMNAT2, PPT1, WNT3A, SCYL1, CX3CR1, DBNL, DYNC1H1, NDRG1, AFG3L2, CTH, AIRE, TACC3, CLN8, CLN6, FA2H, MGAT2, ZIC2, MCOLN1, LAMA2, ATP1B2, UGT8, RORA, LTBP3, PLP1, HOXB1,
MTM1, PGAP3, PMP22, UCHL1, BTD, ATP7A, CACNA2D2, USP14, VEGFA, FKBP8, HOXB2, VPS54, ASPA, TBCE, CACNA1A, EPG5, IGHMBP2, GALC, DLL3, L1CAM, TENM4, NKX6-1, NOTO, TWSG1, CD86,
CLP1, MPZ, PLOD1, PLA2G6, IFIT2, MAPK6, CHRNA1, GLB1, HTT, PSAP, COQ9, CDKN2A, CHAT, CNP, SUZ12, LTN1, MYMK, SCN8A, NR1H2, KCNJ10, ZNF106, CYCS, COL1A1, CHRNG, MYH4,
HEXB, MAP1B, HOXA1, EGR2, TOP2B, GPR161, MBP, CLCN1, GAA, PSEN1, LBX1, RYR1, NFASC

Gene list: paralysis
Paralysis of voluntary muscles means loss of contraction due to interruption of one or more motor pathways from the brain to the muscle fibers. Although the word paralysis is often used interchangeably to mean either complete or partial loss of muscle strength, it is preferable to use paralysis or plegia for complete or severe loss of muscle strength, and paresis for partial or slight loss. Motor paralysis results from deficits of the upper motor neurons (corticospinal, corticobulbar, or subcorticospinal). Motor paralysis is often accompanied by an impairment in the facility of movement. (Human Phenotype Ontology, HP_0003470)
Link: http://www.informatics.jax.org/searches/Phat.cgi?id=MP:0000753
